cytidine transport
Gallus gallus, Gene Ontology annotations

The directed movement of cytidine, cytosine riboside, into, out of or within a cell, or between cells, by means of some agent such as a transporter or pore.

Identifier: GO:0015861
Parent terms: is a pyrimidine nucleoside transport
Aspect: biological process
Evidence codes: IEA electronic annotation

Genes annotated directly (2):
- SLC29A1 (solute carrier family 29 member 1): involved in, IEA
- SLC29A3 (solute carrier family 29 member 3): involved in, IEA
